IFT140-related recessive ciliopathy
Homo sapiens, GenCC gene-disease validity submissions

Identifier: MONDO:0100509

Genes (1):
- IFT140 (intraflagellar transport 140): definitive (autosomal recessive, ClinGen) PMID:20889716 PMID:22503633; definitive (autosomal recessive, Illumina) PMID:22503633 PMID:26216056; strong (autosomal recessive, PanelApp Australia) PMID:22503633 PMID:23418020
